Disease: Charcot-Marie-Tooth disease type 4G
Species: Danio rerio
Database: Alliance of Genome Resources disease annotations
Description: A Charcot-Marie-Tooth disease type 4 that has material basis in homozygous mutation in the HK1 gene on chromosome 10q22.
Identifier: DOID:0110196
Synonyms: Charcot-Marie-Tooth disease, autosomal recessive, type 4G; Charcot-Marie-Tooth disease, demyelinating, type 4G; Charcot-Marie-Tooth neuropathy type 4G; CMT4G; hereditary motor and sensory neuropathy Russe type; HMSNR
Parent terms: is a Charcot-Marie-Tooth disease type 4; is a autosomal recessive disease
Evidence codes: IEA electronic annotation

Associated genes (1):
- hk1 (hexokinase 1): implicated via orthology, IEA based on HK1 (Hsa)
